Organism: Mus musculus
Source: miEAA, GO Annotations indirect mature

microRNAs (76):
- mmu-miR-200c-3p
- mmu-miR-761
- mmu-miR-466o-3p
- mmu-miR-297b-5p
- mmu-miR-1903
- mmu-miR-654-3p
- mmu-miR-335-3p
- mmu-miR-9-5p
- mmu-miR-101a-3p
- mmu-miR-466i-5p
- mmu-miR-214-3p
- mmu-miR-15a-5p
- mmu-miR-743b-3p
- mmu-miR-181a-5p
- mmu-miR-466k
- mmu-miR-186-5p
- mmu-miR-24-3p
- mmu-miR-466f-3p
- mmu-miR-466a-3p
- mmu-miR-124-3p
- mmu-miR-326-3p
- mmu-miR-743a-3p
- mmu-miR-1192
- mmu-miR-1933-3p
- mmu-miR-136-5p
- mmu-miR-1953
- mmu-miR-362-3p
- mmu-miR-466e-3p
- mmu-miR-466n-3p
- mmu-miR-340-5p
- mmu-miR-122-5p
- mmu-miR-17-5p
- mmu-miR-146a-5p
- mmu-miR-148b-3p
- mmu-miR-1194
- mmu-miR-692
- mmu-miR-297c-5p
- mmu-miR-410-3p
- mmu-miR-301b-3p
- mmu-miR-344d-3p
- mmu-miR-152-3p
- mmu-miR-297b-3p
- mmu-miR-466i-3p
- mmu-miR-144-3p
- mmu-miR-330-5p
- mmu-miR-30e-5p
- mmu-miR-1896
- mmu-miR-758-3p
- mmu-miR-150-5p
- mmu-miR-669m-3p
- mmu-miR-148a-3p
- mmu-miR-669f-3p
- mmu-miR-425-5p
- mmu-miR-7b-5p
- mmu-miR-3085-3p
- mmu-miR-34b-5p
- mmu-miR-802-5p
- mmu-let-7b-5p
- mmu-miR-101b-3p
- mmu-miR-124-5p
- mmu-miR-26a-5p
- mmu-miR-344e-3p
- mmu-miR-466d-5p
- mmu-miR-320-3p
- mmu-miR-541-5p
- mmu-miR-129-1-3p
- mmu-miR-129-2-3p
- mmu-miR-297a-5p
- mmu-miR-467g
- mmu-miR-495-3p
- mmu-miR-3064-5p
- mmu-miR-466l-5p
- mmu-miR-146b-5p
- mmu-miR-329-3p
- mmu-miR-466d-3p
- mmu-miR-466m-3p

microRNA set: regulation of neuron migration (GO:2001222)
